Organism: Xenopus tropicalis
Source: Gene Ontology annotations
Aspect: molecular function
Evidence codes: IBA biological aspect of ancestor

Genes annotated directly (3):
- ag1 (anterior gradient 1): enables, IBA
- agr2 (anterior gradient 2, protein disulphide isomerase family member): enables, IBA
- agr3 (anterior gradient 3, protein disulphide isomerase family member): enables, IBA

GO term: dystroglycan binding
Binding to dystroglycan, a glycoprotein found in non-muscle tissues as well as in muscle tissues, often in association with dystrophin. The native dystroglycan cleaved into two non-covalently associated subunits, alpha (N-terminal) and beta (C-terminal).
Identifier: GO:0002162
Parent terms: is a protein binding
